Disease: neurodevelopmental disorder with structural brain abnormalities and craniofacial abnormalities
Species: Caenorhabditis elegans
Database: Alliance of Genome Resources disease annotations
Description: A congenital nervous system abnormality characterized by ventriculomegaly, cerebellar hypoplasia, corpus callosum agenesis, abnormal head size, and abnormal craniofacial and skeletal defects including bilateral clubfeet that has material basis in homozygous mutation in the SNAPIN gene on chromosome 1q21.
Identifier: DOID:0070714
Synonyms: NEDBAC
Parent terms: is a autosomal recessive disease; is a congenital nervous system abnormality
Evidence codes: IEA electronic annotation

Associated genes (1):
- snpn-1 (SNAPIN protein homolog): implicated via orthology, IEA based on SNAPIN (Hsa)
